MYRICETIN
Homo sapiens, Probes & Drugs

Targets (115):
- ALPG (alkaline phosphatase, germ cell): biochemical pActivity 4.49
- BACE1 (beta-secretase 1): biochemical pActivity 5.55
- CYP3A4 (cytochrome P450 family 3 subfamily A member 4): biochemical pActivity 4.9
- HPGD (15-hydroxyprostaglandin dehydrogenase): biochemical pActivity 5.0
- MTOR (mechanistic target of rapamycin kinase): cellular pActivity 4.7
- V-FPS: biochemical pActivity 5.75
- HSD17B3 (hydroxysteroid 17-beta dehydrogenase 3): biochemical pActivity 4.0
- CSNK2A2 (casein kinase 2 alpha 2): biochemical pActivity 6.04
- POLB (DNA polymerase beta): biochemical pActivity 6.7
- MAPK10 (mitogen-activated protein kinase 10): biochemical pActivity 5.65
- AKR1B10 (aldo-keto reductase family 1 member B10): biochemical pActivity 5.17
- TDP1 (tyrosyl-DNA phosphodiesterase 1): biochemical pActivity 6.62
- CSNK2A3 (casein kinase 2 alpha 3): biochemical pActivity 6.05
- APEX1 (apurinic/apyrimidinic endodeoxyribonuclease 1): biochemical pActivity 6.48
- IAP: biochemical pActivity 4.9
- PRKCH (protein kinase C eta): biochemical pActivity 5.11
- XDH (xanthine dehydrogenase): biochemical pActivity 5.62
- DHODH (dihydroorotate dehydrogenase (quinone)): cellular pActivity 4.51
- TGR: biochemical pActivity 5.45
- CSNK2B (casein kinase 2 beta): biochemical pActivity 6.04
- SRTA: biochemical pActivity 4.36
- CASP6 (caspase 6): biochemical pActivity 6.34
- MEN1 (menin 1): biochemical pActivity 4.7
- CYP1A2 (cytochrome P450 family 1 subfamily A member 2): biochemical pActivity 5.5
- PRKCB (protein kinase C beta): biochemical pActivity 5.11
- PSMB5 (proteasome 20S subunit beta 5): cellular pActivity 4.96
- INSR (insulin receptor): inhibitor; biochemical pActivity 5.59
- TOP2A (DNA topoisomerase II alpha): inhibitor; biochemical pActivity 6.41
- BCHE (butyrylcholinesterase): biochemical pActivity 4.15
- CASP7 (caspase 7): cellular pActivity 5.27
- REP: inhibitor; covalent; biochemical pActivity 6.62
- PIK3CA (phosphatidylinositol-4,5-bisphosphate 3-kinase catalytic subunit alpha): biochemical pActivity 6.77
- PRKCG (protein kinase C gamma): biochemical pActivity 5.11
- CBS (cystathionine beta-synthase): biochemical pActivity 4.73
- PMP22 (peripheral myelin protein 22): biochemical pActivity 4.07
- HSP90AB1 (heat shock protein 90 alpha family class B member 1): cellular pActivity 4.87
- ABCC1 (ATP binding cassette subfamily C member 1 (ABCC1 blood group)): biochemical pActivity 4.7; cellular pActivity 5.25
- BLM (BLM RecQ like helicase): biochemical pActivity 4.88
- GLO1 (glyoxalase I): biochemical pActivity 6.25
- MYLK (myosin light chain kinase): biochemical pActivity 5.77
- LEF: biochemical pActivity 5.2
- CYP19A1 (cytochrome P450 family 19 subfamily A member 1): biochemical pActivity 5.0
- HSD17B10 (hydroxysteroid 17-beta dehydrogenase 10): biochemical pActivity 6.7
- PNLIP (pancreatic lipase): biochemical pActivity 5.87
- PRSS1 (serine protease 1): biochemical pActivity 4.99
- CYP2C19 (cytochrome P450 family 2 subfamily C member 19): biochemical pActivity 5.0
- PRKCQ (protein kinase C theta): biochemical pActivity 5.11
- ACHE (acetylcholinesterase (Yt blood group)): biochemical pActivity 6.17
- IMPA1 (inositol monophosphatase 1): biochemical pActivity 7.4
- CSNK2A1 (casein kinase 2 alpha 1): biochemical pActivity 6.04
- SLCO2B1 (solute carrier organic anion transporter family member 2B1): cellular pActivity 4.57
- AKR1B1 (aldo-keto reductase family 1 member B): biochemical pActivity 5.38
- FABZ: biochemical pActivity 5.7
- HDAC6 (histone deacetylase 6): biochemical pActivity 5.81
- IPMK (inositol polyphosphate multikinase): biochemical pActivity 5.96
- FLT3 (fms related receptor tyrosine kinase 3): biochemical pActivity 5.77
- PRKCD (protein kinase C delta): biochemical pActivity 5.11
- PHKA2 (phosphorylase kinase regulatory subunit alpha 2): biochemical pActivity 5.7
- KDM4E (lysine demethylase 4E): biochemical pActivity 5.52
- RECQL (RecQ like helicase): biochemical pActivity 5.68
- FABI: biochemical pActivity 6.4
- PRKCE (protein kinase C epsilon): biochemical pActivity 5.11
- GPR35 (G protein-coupled receptor 35): cellular pActivity 5.52
- DPP4 (dipeptidyl peptidase 4): biochemical pActivity 4.43
- ALOX12 (arachidonate 12-lipoxygenase, 12S type): biochemical pActivity 4.85
- DXR: biochemical pActivity 5.82
- APOBEC3G (apolipoprotein B mRNA editing enzyme catalytic subunit 3G): biochemical pActivity 5.62
- MAOA (monoamine oxidase A): biochemical pActivity 5.0
- DAPK1 (death associated protein kinase 1): biochemical pActivity 4.64
- CDK5 (cyclin dependent kinase 5): biochemical pActivity 4.15
- CYP2D6 (cytochrome P450 family 2 subfamily D member 6 (gene/pseudogene)): biochemical pActivity 4.7
- AMY1A (amylase alpha 1A): biochemical pActivity 4.52
- THPO (thrombopoietin): biochemical pActivity 5.0
- APOBEC3A (apolipoprotein B mRNA editing enzyme catalytic subunit 3A): biochemical pActivity 4.76
- FTO (FTO alpha-ketoglutarate dependent dioxygenase): biochemical pActivity 4.74
- CYP1B1 (cytochrome P450 family 1 subfamily B member 1): inhibitor; biochemical pActivity 7.57
- SYK (spleen associated tyrosine kinase): biochemical pActivity 5.19; cellular pActivity 4.27
- ALDH1A1 (aldehyde dehydrogenase 1 family member A1): biochemical pActivity 5.05
- E6: biochemical pActivity 6.07
- BRAF (B-Raf proto-oncogene, serine/threonine kinase): biochemical pActivity 5.81
- USP2 (ubiquitin specific peptidase 2): biochemical pActivity 5.28
- CD38 (CD38 molecule): biochemical pActivity 4.61
- MAPT (microtubule associated protein tau): biochemical pActivity 5.1
- MMP1 (matrix metallopeptidase 1): biochemical pActivity 5.53
- MAPK14 (mitogen-activated protein kinase 14): biochemical pActivity 5.79
- ACE2 (angiotensin converting enzyme 2): cellular pActivity 5.0
- PIK3CG (phosphatidylinositol-4,5-bisphosphate 3-kinase catalytic subunit gamma): inhibitor; biochemical pActivity 5.33
- ENPP1 (ectonucleotide pyrophosphatase/phosphodiesterase 1): biochemical pActivity 6.38
- FFP: biochemical pActivity 6.0
- CYP2C9 (cytochrome P450 family 2 subfamily C member 9): biochemical pActivity 4.95
- ALOX15 (arachidonate 15-lipoxygenase): biochemical pActivity 5.7
- HSD17B8 (hydroxysteroid 17-beta dehydrogenase 8): biochemical pActivity 4.85
- PKM (pyruvate kinase M1/2): biochemical pActivity 7.79
- L3MBTL1 (L3MBTL histone methyl-lysine binding protein 1): biochemical pActivity 6.35
- SNCA (synuclein alpha): biochemical pActivity 6.66; cellular pActivity 4.88
- KRAS (KRas proto-oncogene, GTPase): cellular pActivity 5.89
- SLC2A4 (solute carrier family 2 member 4): cellular pActivity 4.47
- HIF1A (hypoxia inducible factor 1 subunit alpha): biochemical pActivity 5.7
- AURKB (aurora kinase B): biochemical pActivity 5.4
- FBXO3 (F-box protein 3): biochemical pActivity 5.0
- AKR1C21: biochemical pActivity 4.91
- ABCC2 (ATP binding cassette subfamily C member 2): biochemical pActivity 4.66
- KMT2A (lysine methyltransferase 2A): biochemical pActivity 4.7
- IP6K2 (inositol hexakisphosphate kinase 2): biochemical pActivity 6.16
- ALPL (alkaline phosphatase, biomineralization associated): biochemical pActivity 4.48
- PRKCA (protein kinase C alpha): biochemical pActivity 5.11
- CYP1A1 (cytochrome P450 family 1 subfamily A member 1): inhibitor; biochemical pActivity 6.43
- PIM1 (Pim-1 proto-oncogene, serine/threonine kinase): biochemical pActivity 6.11; cellular pActivity 5.39
- PRKCZ (protein kinase C zeta): biochemical pActivity 5.11
- SLC2A2 (solute carrier family 2 member 2): cellular pActivity 4.92
- MBNL1 (muscleblind like splicing regulator 1): biochemical pActivity 9.6
- APP (amyloid beta precursor protein): biochemical pActivity 5.0
- ELAVL3 (ELAV like RNA binding protein 3): biochemical pActivity 6.0
- IDE (insulin degrading enzyme): cellular pActivity 4.0
- AMPC: biochemical pActivity 4.35
